Organism: Mus musculus
Source: Alliance of Genome Resources disease annotations
Evidence codes: IEA electronic annotation; TAS traceable author statement

Associated genes (4):
- Coasy (Coenzyme A synthase): implicated via orthology, IEA based on COASY (Hsa)
- Gns (glucosamine (N-acetyl)-6-sulfatase): implicated, TAS (Gns<tm1e(EUCOMM)Hmgu>) PMID:28334745 | implicated via orthology, IEA based on GNS (Hsa)
- Naglu (alpha-N-acetylglucosaminidase (Sanfilippo disease IIIB)): implicated, TAS (Naglu<tm1Efn>) PMID:10588735; TAS (Naglu<tm1Efn>) PMID:12576554; TAS (Naglu<tm1Efn>) PMID:17712420 | implicated via orthology, IEA based on NAGLU (Hsa)
- Sgsh (N-sulfoglucosamine sulfohydrolase (sulfamidase)): implicated, TAS (Sgsh<mps3a>) PMID:10561464 | implicated via orthology, IEA based on SGSH (Hsa)

Further genes annotated to more specific terms (1):
Hgsnat

Disease: mucopolysaccharidosis III
A mucopolysaccharidosis characterized by a deficiency of the lysosomal enzyme resulting in incomplete breakdown of the heparan sulfate sugar chain.
Identifier: DOID:12801
Synonyms: acetyl CoA:alpha glucosaminide N-acetyltransferase deficiency; heparan sulfate sulfatase deficiency; Mucopolysaccharidosis 3; mucopolysaccharidosis, MPS-III; N-acetyl-alpha-D-glucosaminidase deficiencies; N Acetyl alpha D Glucosaminidase Deficiency
Parent terms: is a mucopolysaccharidosis
Child terms with annotated genes: mucopolysaccharidosis type IIIC (1); mucopolysaccharidosis type IIIB (1); mucopolysaccharidosis type IIIA (1); mucopolysaccharidosis type IIID (1)
